Disease: brachydactyly type A1C
Species: Homo sapiens
Database: Alliance of Genome Resources disease annotations
Description: A brachydactyly type A1 has material basis in homozygous or heterozygous mutation in the GDF5 gene on chromosome 20q11.
Identifier: DOID:0110977
Synonyms: BDA1C; brachydactyly type A1, C
Parent terms: is a brachydactyly type A1; is a genetic disease
Evidence codes: IAGP association of genotype and phenotype; IEA electronic annotation

Associated genes (1):
- GDF5 (growth differentiation factor 5): implicated via orthology, IEA based on Gdf5 (Mmu) | implicated, IAGP
